# skeletal muscle tissue growth

Organism: Mus musculus
Source: Gene Ontology annotations
Aspect: biological process
Evidence codes: IEA electronic annotation; IMP mutant phenotype; ISO sequence orthology

The increase in size or mass of a skeletal muscle. This may be due to a change in the fiber number or size.

Genes annotated directly (6):
- Chrna1 (cholinergic receptor nicotinic alpha 1 subunit): involved in, IEA; ISO
- Crhr2 (corticotropin releasing hormone receptor 2): involved in, ISO
- Chrnd (cholinergic receptor, nicotinic, delta polypeptide): involved in, IEA; ISO
- Col6a1 (collagen, type VI, alpha 1): acts upstream of or within, IMP PMID:28043812
- Vps54 (VPS54 GARP complex subunit): involved in, IMP PMID:23872513
- Dll1 (delta like canonical Notch ligand 1): involved in, IMP PMID:22940113

Identifier: GO:0048630
Parent terms: is a developmental growth; part of skeletal muscle tissue development
